Organism: Homo sapiens
Source: DisGeNET, all sources
Class: Disease or Syndrome

Score 0.3 or more (1):
EDARADD

Score 0.1 to 0.3 (2):
- EDA (ectodysplasin A)
- EDAR (ectodysplasin A receptor)

Score below 0.1, mostly text-mined (22):
- TRAF6 (TNF receptor associated factor 6)
- WNT10A (Wnt family member 10A)
- FN1 (fibronectin 1)
- TNF (tumor necrosis factor)
- GJB6 (gap junction protein beta 6)
- ACACA (acetyl-CoA carboxylase alpha)
- CD38 (CD38 molecule)
- CDC42 (cell division cycle 42)
- EGF (epidermal growth factor)
- GJA1 (gap junction protein alpha 1)
- GJB2 (gap junction protein beta 2)
- KRT19 (keratin 19)
- LYZ (lysozyme)
- RAC1 (Rac family small GTPase 1)
- MAP3K7 (mitogen-activated protein kinase kinase kinase 7)
- NR2C2 (nuclear receptor subfamily 2 group C member 2)
- HSP90B2P (heat shock protein 90 beta family member 2, pseudogene)
- IKBKG (inhibitor of nuclear factor kappa B kinase regulatory subunit gamma)
- BMS1 (BMS1 ribosome biogenesis factor)
- GCA (grancalcin)
- SLC17A5 (solute carrier family 17 member 5)
- MIRLET7B (microRNA let-7b)

Disease: ECTODERMAL DYSPLASIA 11B, HYPOHIDROTIC/HAIR/TOOTH TYPE, AUTOSOMAL RECESSIVE
UMLS: C3539920
